Organism: Canis lupus familiaris
Source: Gene Ontology annotations
Aspect: molecular function
Evidence codes: IEA electronic annotation

Genes annotated directly (2):
- B4GALNT4 (beta-1,4-N-acetyl-galactosaminyltransferase 4): enables, IEA
- B4GALNT3 (beta-1,4-N-acetyl-galactosaminyltransferase 3): enables, IEA

GO term: N-acetyl-beta-glucosaminyl-derivative 4-beta-N-acetylgalactosaminyltransferase activity
Catalysis of the reaction: an N-acetyl-beta-D-glucosaminyl derivative + UDP-N-acetyl-alpha-D-galactosamine = an N-acetyl-beta-D-galactosaminyl-(1->4)-N-acetyl-beta-D-glucosaminyl derivative + UDP + H+.
Identifier: GO:0033842
Synonyms: N-acetyl-beta-glucosaminyl-glycoprotein 4-beta-N-acetylgalactosaminyltransferase activity
Parent terms: is a acetylgalactosaminyltransferase activity
